# amino acid transmembrane import into vacuole

Organism: Candida parapsilosis CDC317
Source: Gene Ontology annotations
Aspect: biological process
Evidence codes: IEA electronic annotation

The directed movement of amino acids into the vacuole across the vacuolar membrane.

Genes annotated directly (1):
- CPAR2_808640 (uncharacterized protein): acts upstream of or within, IEA

Further genes annotated to more specific terms (1):
- CPAR2_403640 (uncharacterized protein)

Identifier: GO:0032975
Synonyms: vacuolar amino acid import
Parent terms: is a amino acid transmembrane transport; is a vacuolar transmembrane transport
Child terms with annotated genes: basic amino acid transmembrane import into vacuole (2); neutral amino acid transmembrane import into vacuole (1); glutamate transmembrane import into vacuole (1); L-tyrosine transmembrane import into vacuole (1); asparagine transmembrane import into vacuole (1)
